glycerophosphoinositol glycerophosphodiesterase activity
Macaca mulatta, Gene Ontology annotations

Catalysis of the reaction: 1-(sn-glycero-3-phospho)-1D-myo-inositol + H2O = sn-glycerol 3-phosphate + myo-inositol + H+.

Identifier: GO:0047395
Parent terms: is a phosphoric diester hydrolase activity
Aspect: molecular function
Evidence codes: IEA electronic annotation

Genes annotated directly (1):
- GDE1 (glycerophosphodiester phosphodiesterase 1): enables, IEA
